# fatty acid beta-oxidation using acyl-CoA oxidase

Organism: Danio rerio
Source: Gene Ontology annotations
Aspect: biological process
Evidence codes: IBA biological aspect of ancestor; IEA electronic annotation

A fatty acid beta-oxidation pathway in which the initial step, which converts an acyl-CoA to a trans-2-enoyl-CoA, is catalyzed by acyl-CoA oxidase; the electrons removed by oxidation pass directly to oxygen and produce hydrogen peroxide, which is cleaved by peroxisomal catalases. Fatty acid beta-oxidation begins with the addition of coenzyme A to a fatty acid, and ends when only two or three carbons remain (as acetyl-CoA or propionyl-CoA respectively).

Genes annotated directly (2):
- acox3 (acyl-CoA oxidase 3, pristanoyl): involved in, IEA
- acoxl (acyl-CoA oxidase like): involved in, IBA

Identifier: GO:0033540
Parent terms: is a fatty acid beta-oxidation
